Organism: Danio rerio
Source: Alliance of Genome Resources disease annotations
Evidence codes: IEA electronic annotation

Associated genes (2):
- dcakd (dephospho-CoA kinase domain containing): implicated via orthology, IEA based on CAB5 (Sce)
- coasy (Coenzyme A synthase): implicated via orthology, IEA based on COASY (Hsa), Coasy (Mmu), Ppat-Dpck (Dme)

Disease: neurodegeneration with brain iron accumulation 6
A neurodegeneration with brain iron accumulation that has material basis in autosomal recessive inheritance of mutation in the COASY gene on chromosome 17q21.2.
Identifier: DOID:0110740
Synonyms: COASY protein-associated neurodegeneration; CoPAN; NBIA6; Neurodegeneration with brain iron accumulation due to COASY mutation
Parent terms: is a autosomal recessive disease; is a neurodegeneration with brain iron accumulation
